Organism: Mus musculus
Source: Gene Ontology annotations
Aspect: cellular component
Evidence codes: ISO sequence orthology; ISS sequence or structural similarity

Genes annotated directly (1):
- Crhbp (corticotropin releasing hormone binding protein): located in, ISS; ISO

Further genes annotated to more specific terms (27):
Fth1, Gaa, Plekhm2, Cln3, Lamp1, Stx17, Pik3c3, Map1lc3b, Map1lc3a, C9orf72, Ftl1, Ncoa4, Mpeg1, Sqstm1, Rab39b, H2-Eb1, Rab39a, H2-Eb2, Irgm1, Plekhm1, Slc48a1, Rab30, Adam8, Pfpl, Lamp2,
Pla2g5, Lrrk2

GO term: secondary lysosome
Vacuole formed by the fusion of a lysosome with an organelle (autosome) or with a primary phagosome.
Identifier: GO:0005767
Parent terms: is a lysosome
Child terms with annotated genes: phagolysosome (6); autolysosome (22)
